# Schuurs-Hoeijmakers syndrome

Organism: Danio rerio
Source: Alliance of Genome Resources disease annotations
Evidence codes: IEA electronic annotation

An autosomal dominant intellectual developmental disorder that has material basis in an autosomal dominant mutation of the PACS1 gene on chromosome 11q13.1-q13.2.

Associated genes (1):
- pacs1a (phosphofurin acidic cluster sorting protein 1a): implicated via orthology, IEA based on PACS1 (Hsa)

Identifier: DOID:0070047
Synonyms: autosomal dominant intellectual developmental disorder 17; autosomal dominant mental retardation 17; MRD17; PACS1-RELATED CONDITION; SHMS
Parent terms: is a autosomal dominant intellectual developmental disorder; is a syndrome
